Organism: Homo sapiens
Source: ChEA3 tissue library, urinary
Content: genes co-expressed with the factor in samples of this tissue

Co-expressed genes (299):
ZNF614 ZNF649 ZNF615 ZNF350 ZNF525 ZNF616 ZNF813 ZNF468 ZNF845 ZNF432 ZNF254 ZNF28 ZNF816 PALB2 ZNF790 ZNF175 ZNF577 MCPH1 CHIAP3 PGGT1B ZNF107 ZNF564 ZNF41 MTERF1 TPM3P9
ZNF761 ZNF841 ZNF876P MOB1A ZNF708 ZNF197 ZNF600 RP11-184J23.2 ZDHHC20 CTD-2331H12.5 RCAN3 RP11-288C17.3 RP11-1070B7.1 ZSCAN32 C3orf38 RP11-255H23.2 TIGD2 ZNF681 MFAP3 ZNF180 CTD-2331H12.8 ZNF528 ATMIN ZNF134 ZNF702P
ZNF260 AC074141.3 ZNF195 CHM SLC30A6 AQR ZNF211 ALG10 ZNF91 ZNF253 ZNF823 ZNF571 CDH1 PEX13 GSTM1 CCNG2 ZNF256 ERI2 LRRC8B ZNF304 CTC-527H23.1 DDI2 CYP4Z2P ZNF776 FASTKD2
PPP4R2 USO1 USP3 SHQ1 USP6NL RP11-33B1.1 ZNF836 LRRC37B NBPF3 ZNF561 NIPAL1 ZNF140 ZNF772 ZNF626 ZNF138 HLA-DPB2 PANK3 TRMT5 LDC1P C2orf69 METTL15 ZNF417 GUF1 TAOK1 THEMIS3P
THAP9 PIGF ZNF415 CTD-2561J22.2 MARCHF7 TAB3 ZNF586 ZNF726 B4GALT4 USP46 ZNF551 TMEM45B ZNF721 ZNF141 BNIP2 QSER1 FEM1B ERCC8 SCG3 NSUN3 PPP2R1B ZNF808 GCOM1 WRN ZSCAN23
ZNF799 BNIP3P40 ZNF217 GCNT4 LRIF1 ADAM20 ZNF680 RP11-15H20.8 DIAPH2 LNX2 SERINC5 ZNF699 RNF2 ATF7IP EIF2AK3 ZNF597 LHX4 BTBD3 ZNF792 MYNN TMOD3 ZNF816-ZNF321P ALG10B MAP4K5 ZNF81
G2E3 TMEM167A ZNF321P TC2N CCSAP ZNF223 ARPP19 SPAST RAB33B DLEU1 MAP4K3 FBXO38 ZNF573 MCM9 ZNF484 ESR2 ZNF518A ATP2C2 ARK2N ZNF587B YES1 LRRC37A16P ORC2 ZNF93 CTDSPL2
ZNF137P RBM12 SETMAR RP11-162O14.1 RP11-162O14.2 ZNF701 MIER3 RP11-995C19.2 ZNF35 ZNF765 ZNF543 CDY4P ARSDP1 ZMYM2 IPO5P1 BEND3 RP11-1070B7.3 ZNF544 SELENOI ADAT1 ZNF12 TMEM184C DUTP4 SLC38A1 GFPT1
ZNF678 ZNF682 RPL9P30 LYPLA1 IRAG2 ZNF718 RP11-115C21.4 GAN STXBP5 KIF28P DHX57 ZNF443 CD96 PLEKHG7 RP5-1021I20.4 RP11-927P21.5 SRD5A3 SPTSSB ZNF549 SUGT1 RP11-56B16.2 ARFGEF3 ZNF605 ZNF555 ZNF75D
TMEM181 TSLIG2 TMEM144 ZNF611 DTWD1 ATOSA NFXL1 ZMYM1 ZNF322 PFN1P2 KRAS LDAH RP11-515E23.1 RGS17 TUNAR PPP6R3 CSNK2A1 ZNF436 AC007326.1 SUGT1P3 ABHD13 TRIM33 ZNF805 ZNF658 CREB1
RP11-611O2.3 PRDM2 ZNF732 ZNF595 ELOA KRABD4 ZNF398 SPINK1 ZIK1 BNIP3P10 DUSP16 SPDYE1 ZNF267 ZFP62 RP11-798G7.4 GNPNAT1 ZNF610 ADGRG6 KIAA1143 TMEM97 NBPF1 CSNK1G1 ELAPOR2 GOLPH3L LRRC37A15P
RP13-104F24.1 SLC38A2 IL20RA RP11-271K11.5 ZNF100 RBAK APOL4 EPS8L3 ZNF33A GPD2 ACSL3 MTHFD2L DENND6A CXADR RHBDL2 GRPEL2 SMIM8 ZNF846 RP11-453N18.1 DUSP19 GUCY2C HYAL4 ZNF507 STAM

Transcription factor: ZNF613 (zinc finger protein 613)
